# PMC5821033 F2

Organism: Homo sapiens
Source: Enrichr library PFOCR Pathways 2023
Set type: genes read from a pathway figure of a published paper
Resource: https://pfocr.wikipathways.org/

Genes (10):
- APC (APC regulator of Wnt signaling pathway)
- ATF2 (activating transcription factor 2)
- MTOR (mechanistic target of rapamycin kinase)
- PTEN (phosphatase and tensin homolog)
- SMAD2 (SMAD family member 2)
- SMAD3 (SMAD family member 3)
- SMAD4 (SMAD family member 4)
- SMAD7 (SMAD family member 7)
- TF (transferrin)
- TRF

Study: PMC5821033
